Valproic acid pathway
Homo sapiens, Harmonizome dataset WikiPathways Pathways 2024

Link: https://www.wikipathways.org/pathways/WP3871.html
Set type: pathway
Association: protein-pathway associations from curated pathways
Measurement: association by literature curation

Genes (12):
- ABAT (4-aminobutyrate aminotransferase)
- ACADSB (acyl-CoA dehydrogenase short/branched chain)
- ACSM1 (acyl-CoA synthetase medium chain family member 1)
- CYP2A6 (cytochrome P450 family 2 subfamily A member 6)
- CYP2B6 (cytochrome P450 family 2 subfamily B member 6)
- CYP2C9 (cytochrome P450 family 2 subfamily C member 9)
- EHHADH (enoyl-CoA hydratase and 3-hydroxyacyl CoA dehydrogenase)
- HADHA (hydroxyacyl-CoA dehydrogenase trifunctional multienzyme complex subunit alpha)
- HADHB (hydroxyacyl-CoA dehydrogenase trifunctional multienzyme complex subunit beta)
- HDAC1 (histone deacetylase 1)
- HSD17B10 (hydroxysteroid 17-beta dehydrogenase 10)
- IVD (isovaleryl-CoA dehydrogenase)
